Organism: Homo sapiens
Source: ChEA3 tissue library, hematopoietic
Content: genes co-expressed with the factor in samples of this tissue

Co-expressed genes (300):
NIPA2P5, RP11-728D14.6, VIRMA, RP11-166O4.4, CTRL, LL0XNC01-16G2.1, FBXW4P1, PMM1, CCT6A3P, USP7, LRRC37A3, EP300, FAM78B, FAM3C, CHD1, SESTD1, RCC1L, DENND6B, SAMD8, RP11-483E23.2, KLHL24, KCNMB3, ZNRF2, NIPA2, P2RY11,
PTP4A2, EIF1P5, SP1, PACC1, BLOC1S3, CWC27, USP9YP3, SLC23A1, RDH5, HLA-DRA, METTL8, AC016142.1, AC104981.1, AL133335.1, ANXA2P3, RGPD4, SLC39A11, METTL8P1, FBXL5, JRK, RP11-644F5.10, AC007163.1, EGFL7, SERINC1, EIF1AY,
MC5R, ADIPOR2, SMNDC1, C14orf119, RP11-358L22.2, BMPR1B, CTD-2410N18.1, RP11-23E10.4, FUBP3, SPINDOC, HNRNPKP4, ZNF77, LARP4B, RP11-611O2.3, FAM186A, SMDT1, NIM1K, USP15, MAP3K7, SMG1, EIF4G3, UNC13A, AC066615.1, SRSF4, AC109829.2,
USP38, AL137860.1, SDHAP1, SPATA31D4, AC055733.1, AC004158.1, SDHAF4, PMAIP1, FAM193B, AMZ2, NANOGP1, SLC17A5, RP11-728C8.1, FIS1, MOB1B, RFTN1, GPR132, ZNF780A, ATPAF2, RBM33, RP11-166J5.1, JARID2, DHODH, DRC3, GCLC,
PHF20L1, CCNL2, CTRC, OSCAR, PDGFC, PPIAP9, DRAM1, LDLRAD4, MYLK, TNK2, METTL21A, CHRAC1, OS9, SAC3D1, INHBE, RP11-481H12.1, KANSL2, POLN, FOXN2, KIAA1614, HNRNPKP2, AC008810.1, AL135745.1, ZNF644, DR1,
ERCC6L, KCNE4, ASAP3, TRIP13, PRDM2, DMRT1, ELF5, CEP63, RMND5B, DPPA3, MAP4K3, ZKSCAN7, CEP170, RP11-219G10.1, DOCK11P1, TOPORS, RPGRIP1, KCNMB3P1, CTD-2651B20.5, MYH2, ACTG1P19, SYP, RPL19P13, DDT, FANCD2,
SETD2, NFU1, FAM13A, EIF4A3, AP000620.1, RGS17, ZNF224, AC090804.1, MRPL41, RP3-347M6.1, SDHAP3, UGT1A1, TAFA2, ZNF341, RPS15AP1, GRAMD2A, EZR, RNF222, C6orf120, RPS23P8, RP11-415I12.1, CTC-232P5.4, RP1-6P5.2, RP11-440K22.1, FCRL4,
NUDT22, CEACAM22P, SLC35G1, CDON, FTLP6, CLDN16, FGF22, FOXP2, WBP2NL, TBK1, ZNF574, ZCCHC14, CORIN, PABPC1P11, AC005517.3, THAP5, PTGIR, RPL26P9, ERHP1, NCBP2AS2, IPO5P1, CTC-534B23.1, DNAJC24, SAP18, APOD,
CENPC, MRPS17P1, PDS5A, PCDHA9, RP11-47I22.4, HNRNPKP1, AC024560.3, FLG2, SLC37A2, AHRR, KCNRG, PIK3CG, DMGDH, N4BP1, RP11-18B16.1, SULT1E1, SRRM1, PRKAA2, TIGD6, KCNV1, GRIN2A, MAP3K7CL, RP13-130D24.1, BAZ2B, ZC3H10,
ZDHHC8BP, ATP6V1G1, MAEL, RPS15AP11, RP11-382D8.5, FTLP10, ZNF969P, AP000687.1, LRRC40, RP11-114G11.3, AKR1B10, ARHGDIG, UPF3A, EEF1A1P41, MARCHF9, SSU72, MCCC2, RP11-159H3.1, SLC44A3-AS1, RAP1BP1, PAPLN, TACC2, RP11-555K12.2, SIRT5, FUT1,
TMEM191B, UNC13C, MAPK13, GCNA, CTD-2554C21.2, ZNF526, PWP2, PROM2, ANKUB1, RD3, DYNLT3, SLMAP, RXYLT1, RP11-467J12.4, CCDC50, CPEB3, HNMT, DDA1, AC009977.1, RP11-619A10.1, SLC35F1, UBBP2, MPLKIP, SACK1E, SHE,
SMIM11, PPIG, CCT6P2, ARHGEF4, VSTM4, RP11-252I13.1, AGO3, NCAN, RNF19A, NKTR, AC013470.8, CCDC120, SNCAIP, ZNF283, NAA25, RP11-986E7.2, RAD52, ERVW-1, EXOC4, RAX2, CFAP74, RPL21P122, MED9, GRAMD4P3, KCMF1

Transcription factor: ZSCAN16 (zinc finger and SCAN domain containing 16)
